Relations of Homo sapiens PSMB1 in curated interaction databases, through Pathway Commons

PSMB1 interacts with ADRM1 (BioGRID/HPRD) [PMID 16990800, 26344197, 27114451, 35831314]; AGR2 (IntAct/BioGRID) [PMID 30575818, 32296183]; AHSP (IntAct/BioGRID) [PMID 32296183]; AIMP2 (BioGRID) [PMID 31792442]; AKIRIN2 (BioGRID) [PMID 34711951]; AMFR (IntAct/BioGRID) [PMID 22119785]; AP3M1 (BioGRID) [PMID 22863883]; AR (BioGRID) [PMID 32814769]; ARNT2 (IntAct/BioGRID) [PMID 32296183]; ARPC1B (BioGRID) [PMID 36380368]; ATXN1 (IntAct/BioGRID) [PMID 25959826]; ATXN3 (BioGRID) [PMID 30455355]; AURKA (BioGRID) [PMID 32989298]; BAG3 (BioGRID) [PMID 23824909]; BAP1 (BioGRID) [PMID 35446349]; BCL3 (BioGRID) [PMID 20558726]; BEND7 (IntAct/BioGRID) [PMID 32296183]; BIRC3 (BioGRID) [PMID 30948266]; BIRC7 (IntAct/BioGRID) [PMID 32296183]; BLM (BioGRID) [PMID 35271311]; BMAL1 (BioGRID) [PMID 29871923]; BPIFA1 (IntAct/BioGRID) [PMID 32296183]; BRD4 (BioGRID) [PMID 32416067]; CAMK2G (IntAct/BioGRID) [PMID 32296183]; CANX (IntAct) [PMID 17948026].
PSMB1 interacts with CAPZB (BioGRID) [PMID 35271311, 35831314]; CASP4 (IntAct/BioGRID) [PMID 17353931]; CCM2L (IntAct/BioGRID) [PMID 32296183]; CCNF (BioGRID) [PMID 33729478, 36114006]; CCT5 (BioGRID) [PMID 22939629]; CCT7 (IntAct/BioGRID) [PMID 30021884]; CDC14B (IntAct/BioGRID) [PMID 32296183]; CDC42 (BioGRID) [PMID 31478661]; CDKN1B (BioGRID) [PMID 23725357]; CFTR (IntAct/BioGRID) [PMID 17110338, 26618866, 36012204]; CHMP4C (BioGRID) [PMID 31586073]; CIAO1 (IntAct) [PMID 17353931]; CLEC16A (BioGRID) [PMID 36538041]; CLIC4 (BioGRID) [PMID 26344197]; CLPP (IntAct/BioGRID) [PMID 32296183]; COG6 (IntAct/BioGRID) [PMID 32296183]; CREM (BioGRID) [PMID 35227662]; CTAG1A (IntAct/BioGRID) [PMID 32296183]; CTAG1B (IntAct/BioGRID) [PMID 32296183]; CUL7 (BioGRID) [PMID 31343991]; CUL9 (BioGRID) [PMID 31343991]; CYLD (BioGRID) [PMID 27591049]; CYTH4 (IntAct/BioGRID) [PMID 32296183]; DCAF15 (BioGRID) [PMID 31452512]; DCLRE1B (HPRD) [PMID 16990800].
PSMB1 interacts with DCP2 (BIND/IntAct/BioGRID/HPRD) [PMID 15231747]; DDB1 (BioGRID) [PMID 35831314]; DDB2 (BioGRID) [PMID 22863883]; DDI1 (IntAct/BioGRID) [PMID 27114451, 32296183]; DDI2 (BioGRID) [PMID 27114451]; DDIT4L (IntAct) [PMID 32296183]; DDRGK1 (BioGRID) [PMID 32807901]; DESI1 (BioGRID) [PMID 29666234]; DHRS9 (HPRD) [PMID 16990800]; DSTYK (IntAct/BioGRID) [PMID 17353931]; ECPAS (BioGRID) [PMID 35271311]; EGLN3 (BioGRID) [PMID 26972000]; EIF6 (IntAct) [PMID 17353931]; ELOC (HPRD) [PMID 16990800]; ENPP1 (BioGRID) [PMID 27226596]; EPAS1 (BioGRID) [PMID 23275444]; EPB41 (IntAct) [PMID 17353931]; EPHA7 (IntAct/BioGRID) [PMID 35384245]; EPM2A (BioGRID) [PMID 28675297]; EXOSC6 (BIND/BioGRID/HPRD) [PMID 15231747]; EYA3 (BioGRID) [PMID 28675297]; FAM136A (IntAct/BioGRID) [PMID 32296183]; FAM50B (IntAct/BioGRID) [PMID 32296183]; FANCG (BioGRID) [PMID 14499622]; FBXO28 (BioGRID) [PMID 22939629].
PSMB1 interacts with FBXO7 (IntAct/BioGRID) [PMID 27497298, 27503909, 28514442, 33961781]; FGF11 (BioGRID) [PMID 28027390]; FKBP8 (BioGRID) [PMID 17573772]; FN1 (IntAct/BioGRID) [PMID 19738201]; FTSJ1 (IntAct) [PMID 17353931]; FZR1 (BioGRID) [PMID 33306668]; GABARAP (IntAct) [PMID 20562859]; GABARAPL1 (IntAct) [PMID 20562859]; GADD45GIP1 (IntAct/BioGRID) [PMID 32296183]; GCC2 (BioGRID) [PMID 35271311]; GEMIN2 (IntAct/BioGRID) [PMID 32296183]; GEMIN4 (IntAct/BioGRID) [PMID 32296183]; GET3 (BioGRID) [PMID 26344197]; GPBP1 (IntAct/BioGRID) [PMID 32296183]; GRIPAP1 (IntAct/BioGRID) [PMID 32296183]; GTPBP2 (IntAct/BioGRID) [PMID 32296183]; HAL (BioGRID) [PMID 33961781]; HAUS2 (BioGRID) [PMID 23443559]; HECW2 (BioGRID) [PMID 24163370]; HEXIM1 (BioGRID) [PMID 29845934]; HLA-B (IntAct) [PMID 17353931]; HMG20A (IntAct/BioGRID) [PMID 32296183]; HNF4A (BIND) [PMID 14988562]; HNRNPA2B1 (BioGRID) [PMID 22863883]; HNRNPK (BioGRID) [PMID 35831314].
PSMB1 interacts with HOXA1 (IntAct/BioGRID) [PMID 32296183]; HSD17B10 (BioGRID) [PMID 26344197]; HSPA1A (BioGRID) [PMID 32687490]; HSPA1B (BioGRID) [PMID 32687490]; HSPA7 (BioGRID) [PMID 32687490]; HTT (IntAct/BioGRID) [PMID 25959826, 32814053]; IKBKE (IntAct/BioGRID) [PMID 17353931, 30682859]; ILK (IntAct) [PMID 17353931]; IMPACT (IntAct/BioGRID) [PMID 32296183]; INSIG2 (BioGRID) [PMID 19815544]; IQCB1 (IntAct/BioGRID) [PMID 21565611]; ISG15 (BioGRID) [PMID 34599178]; ITGA4 (BioGRID) [PMID 22623428]; JAKMIP1 (IntAct/BioGRID) [PMID 32296183]; JUN (IntAct) [PMID 25609649]; KARS1 (BioGRID) [PMID 35831314]; KATNBL1 (IntAct/BioGRID) [PMID 32296183]; KHDC4 (IntAct/BioGRID) [PMID 32296183]; KIFC3 (IntAct/BioGRID) [PMID 25416956, 31515488, 32296183]; KLF15 (IntAct/BioGRID) [PMID 35140242]; KLF16 (IntAct/BioGRID) [PMID 35140242]; KLF8 (IntAct/BioGRID) [PMID 35140242]; KRAS (BioGRID) [PMID 27684187]; KRT13 (IntAct/BioGRID) [PMID 25416956, 31515488]; KRT15 (IntAct/BioGRID) [PMID 25416956, 31515488, 32296183].
PSMB1 interacts with KRT31 (IntAct/BioGRID) [PMID 32296183]; KRT34 (IntAct/BioGRID) [PMID 32296183]; KRT36 (IntAct/BioGRID) [PMID 32296183]; KRT40 (IntAct/BioGRID) [PMID 32296183]; KRTAP15-1 (IntAct/BioGRID) [PMID 32296183]; KRTAP19-1 (IntAct/BioGRID) [PMID 32296183]; KRTAP19-7 (IntAct/BioGRID) [PMID 32296183]; KRTAP7-1 (IntAct/BioGRID) [PMID 32296183]; L3MBTL1 (IntAct/BioGRID) [PMID 27705803]; LARP7 (BioGRID) [PMID 29845934]; LCE1C (IntAct/BioGRID) [PMID 32296183]; LCE1F (IntAct/BioGRID) [PMID 32296183]; LDB2 (IntAct/BioGRID) [PMID 32296183]; LENG1 (IntAct/BioGRID) [PMID 32296183]; LHX3 (IntAct/BioGRID) [PMID 32296183]; LIN7B (IntAct/BioGRID) [PMID 32296183]; LMO1 (IntAct/BioGRID) [PMID 32296183]; LRRK2 (IntAct/BioGRID) [PMID 31046837]; LZTFL1 (IntAct/BioGRID) [PMID 32296183]; MAP1B (BioGRID) [PMID 35777956]; MAPRE1 (IntAct/BioGRID) [PMID 27173435]; MAPRE2 (IntAct/BioGRID) [PMID 27173435]; MAPRE3 (IntAct/BioGRID) [PMID 25416956]; MAPT (IntAct) [PMID 35063084]; MAT2A (BioGRID) [PMID 35831314].
PSMB1 interacts with MAX (BIND) [PMID 12808131]; MBL2 (BioGRID) [PMID 33961781]; MCM2 (BioGRID) [PMID 25963833]; MED4 (IntAct/BioGRID) [PMID 25281560]; MFN2 (BioGRID) [PMID 32877691]; MID1 (BioGRID) [PMID 26748699]; MKRN3 (IntAct/BioGRID) [PMID 32296183]; MLKL (IntAct/BioGRID) [PMID 32296183]; MRNIP (IntAct/BioGRID) [PMID 32296183]; MRPS9 (BioGRID) [PMID 26344197]; MSH6 (HPRD) [PMID 16990800]; MTUS2 (IntAct/BioGRID) [PMID 32296183]; MYC (BIND/IntAct/BioGRID) [PMID 12808131, 17314511, 29467282]; NANOS3 (IntAct/BioGRID) [PMID 32296183]; NAP1L1 (HPRD) [PMID 16990800]; NDUFV1 (IntAct) [PMID 32814053]; NELFCD (BioGRID) [PMID 35831314]; NHLRC2 (BioGRID) [PMID 31594818]; NINL (BioGRID) [PMID 26485645]; NME4 (IntAct/BioGRID) [PMID 32296183]; NOTCH2 (BioGRID) [PMID 22939629]; NUPR1 (BioGRID) [PMID 32780723]; OBSL1 (BioGRID) [PMID 31343991]; OIP5 (IntAct/BioGRID) [PMID 32296183]; ONECUT1 (BIND) [PMID 14988562].
PSMB1 interacts with OTUD7B (IntAct/BioGRID) [PMID 32296183]; OTULIN (BioGRID) [PMID 36398858]; PAAF1 (BioGRID) [PMID 35831314]; PAK4 (IntAct) [PMID 29100370]; PASK (IntAct/BioGRID) [PMID 17353931]; PCK1 (BioGRID) [PMID 21726808]; PELO (HPRD) [PMID 16990800]; PEX19 (BioGRID) [PMID 26344197]; PFN2 (BioGRID) [PMID 35831314]; PGK1 (BioGRID) [PMID 26344197]; PHB1 (BioGRID) [PMID 27025967]; PIP4K2B (IntAct/BioGRID) [PMID 32296183]; PLEKHA4 (BioGRID) [PMID 31091453]; PLEKHG4 (IntAct/BioGRID) [PMID 32296183]; PLK1 (BioGRID/HPRD) [PMID 11205743]; POLA1 (BioGRID) [PMID 35831314]; POMP (IntAct/BioGRID/HPRD) [PMID 14733938, 17506986, 17948026, 26344197, 28514442, 33961781 and 1 more]; PPP4R3A (BioGRID) [PMID 22863883]; PRDX3 (BioGRID) [PMID 35831314]; PREX1 (BioGRID) [PMID 32203420]; PRKN (BioGRID) [PMID 23503661]; PRPF8 (BioGRID) [PMID 28515276]; PSEN1 (IntAct/BioGRID) [PMID 10527805, 25959826]; PSMA1 (IntAct/DIP/BioGRID/HPRD) [PMID 7811265, 12376572, 15887188, 22863883, 22939629, 25599644 and 12 more]; PSMA2 (IntAct/DIP/BioGRID/HPRD) [PMID 7811265, 12376572, 15887188, 16990800, 19193609, 22863883 and 10 more].
PSMB1 interacts with PSMA3 (IntAct/DIP/BioGRID/HPRD) [PMID 7811265, 12376572, 15887188, 16990800, 22863883, 22939629 and 9 more]; PSMA4 (IntAct/DIP/BioGRID) [PMID 9311996, 22863883, 22939629, 25599644, 26344197, 27342858 and 6 more]; PSMA5 (IntAct/DIP/BioGRID/HPRD) [PMID 7811265, 12376572, 15887188, 16990800, 22863883, 22939629 and 9 more]; PSMA6 (IntAct/DIP/BioGRID/HPRD) [PMID 7811265, 15887188, 16990800, 17948026, 22863883, 22939629 and 9 more]; PSMA7 (IntAct/DIP/BioGRID/HPRD) [PMID 7811265, 12376572, 15887188, 16990800, 17506986, 22863883 and 11 more]; PSMA8 (IntAct/BioGRID) [PMID 22939629, 26344197, 28514442, 33961781]; PSMB10 (BioGRID/HPRD) [PMID 15887188, 22939629, 35831314]; PSMB2 (IntAct/DIP/BioGRID/HPRD) [PMID 7811265, 12376572, 15887188, 17948026, 22863883, 22939629 and 9 more]; PSMB3 (IntAct/DIP/BioGRID/HPRD) [PMID 7811265, 12376572, 14733938, 15887188, 17506986, 17948026 and 11 more]; PSMB4 (IntAct/DIP/BioGRID/HPRD) [PMID 7811265, 12376572, 15887188, 22863883, 22939629, 25599644 and 10 more]; PSMB5 (IntAct/DIP/BioGRID/HPRD) [PMID 7811265, 12376572, 14733938, 17506986, 17948026, 22863883 and 10 more]; PSMB6 (IntAct/DIP/BioGRID/HPRD) [PMID 7811265, 12376572, 15887188, 22863883, 22939629, 25599644 and 8 more]; PSMB7 (IntAct/DIP/BioGRID/HPRD) [PMID 7811265, 12376572, 14733938, 15887188, 16990800, 17948026 and 14 more]; PSMB8 (IntAct/BioGRID/HPRD) [PMID 7811265, 14733938, 15887188, 17506986, 17948026, 22863883 and 4 more]; PSMB9 (IntAct/BioGRID/HPRD) [PMID 7811265, 15887188, 26186194, 28514442, 30833792, 33961781]; PSMC1 (IntAct/BioGRID/HPRD) [PMID 16990800, 22939629, 26344197, 27342858, 29636472, 30479383 and 2 more]; PSMC2 (IntAct/BioGRID/HPRD) [PMID 16990800, 22939629, 26344197, 27342858, 29636472, 30479383 and 2 more]; PSMC3 (IntAct/BioGRID/HPRD) [PMID 16990800, 22939629, 26344197, 27342858, 29636472, 30479383 and 2 more]; PSMC4 (IntAct/BioGRID/HPRD) [PMID 16990800, 22939629, 26344197, 27342858, 28514442, 29636472 and 3 more]; PSMC5 (IntAct/BioGRID/HPRD) [PMID 16990800, 22939629, 26344197, 27342858, 29636472, 30479383 and 2 more]; PSMC6 (IntAct/BioGRID/HPRD) [PMID 16990800, 22939629, 26344197, 27342858, 29636472, 30479383 and 2 more]; PSMD1 (IntAct/BioGRID) [PMID 22939629, 26344197, 28514442, 29636472, 30479383, 35271311 and 1 more]; PSMD10 (BioGRID) [PMID 35831314]; PSMD11 (IntAct/BioGRID/HPRD) [PMID 16990800, 22939629, 26344197, 28514442, 29636472, 30479383 and 2 more]; PSMD12 (IntAct/BioGRID/HPRD) [PMID 16990800, 22939629, 26344197, 29636472, 30479383, 35271311 and 1 more].
PSMB1 interacts with PSMD13 (IntAct/BioGRID/HPRD) [PMID 16990800, 22939629, 26344197, 29636472, 30479383, 35271311 and 1 more]; PSMD14 (IntAct/BioGRID) [PMID 17323924, 22939629, 27428775, 28821611, 29636472, 30479383 and 2 more]; PSMD2 (IntAct/BioGRID/HPRD) [PMID 16990800, 22939629, 26344197, 29636472, 30479383, 35271311 and 1 more]; PSMD3 (IntAct/BioGRID) [PMID 22939629, 29636472, 30479383, 35271311, 35831314]; PSMD4 (IntAct/BioGRID/HPRD) [PMID 16990800, 22939629, 26344197, 27114451, 29636472, 30479383 and 2 more]; PSMD5 (BioGRID) [PMID 22939629, 26344197, 35831314]; PSMD6 (IntAct/BioGRID/HPRD) [PMID 16990800, 22939629, 29636472, 30479383, 35271311, 35831314]; PSMD7 (IntAct/BioGRID) [PMID 22939629, 26344197, 28514442, 29636472, 30479383, 33961781 and 2 more]; PSMD8 (IntAct/BioGRID) [PMID 22939629, 29636472, 30479383, 35831314]; PSMD9 (BioGRID) [PMID 35831314]; PSME1 (IntAct/BioGRID) [PMID 22939629, 28514442, 33961781, 35271311, 35831314]; PSME2 (IntAct/BioGRID) [PMID 22939629, 28514442, 33961781, 35271311, 35831314]; PSME3 (BioGRID) [PMID 22939629, 35271311, 35831314]; PSME3IP1 (BioGRID) [PMID 33961781, 35271311]; PSME4 (IntAct/BioGRID) [PMID 22863883, 28514442, 33961781, 35271311]; PSMF1 (IntAct/BioGRID) [PMID 28514442, 33961781, 35271311]; PSMG1 (IntAct/BioGRID) [PMID 28514442, 33961781, 35271311]; PSMG2 (IntAct/BioGRID) [PMID 28514442, 33961781, 35271311]; PSMG3 (BioGRID) [PMID 17189198]; PTPN11 (BioGRID) [PMID 28675297]; PTPN14 (IntAct) [PMID 22898364]; PTPN2 (BioGRID) [PMID 28675297]; PYCR3 (IntAct/BioGRID) [PMID 22863883, 32296183]; RAB8B (BioGRID) [PMID 35271311]; RAD23A (BioGRID/HPRD) [PMID 16990800, 19013454].
PSMB1 interacts with RAD23B (BioGRID/HPRD) [PMID 16990800, 27114451]; RBM39 (BioGRID) [PMID 28302793]; RBM8A (BioGRID) [PMID 22939629]; RC3H2 (BioGRID) [PMID 30209976]; RCL1 (HPRD) [PMID 16990800]; RECQL4 (BioGRID) [PMID 29229926]; RIOK3 (IntAct/BioGRID) [PMID 17353931]; RIPPLY3 (IntAct/BioGRID) [PMID 32296183]; RITA1 (BioGRID) [PMID 35701858]; RNF40 (BioGRID) [PMID 35831314]; RNF8 (IntAct/BioGRID) [PMID 32296183, 35831895]; RPL10A (BioGRID) [PMID 22939629]; RPL24 (BioGRID) [PMID 22939629]; RPL5 (BioGRID) [PMID 22939629]; RPL7A (BioGRID) [PMID 22939629]; RPP30 (BioGRID) [PMID 22863883]; RPP38 (BioGRID) [PMID 22863883]; RPRD1B (IntAct/BioGRID) [PMID 32296183]; RPS15A (BioGRID) [PMID 22939629]; RPS23 (BioGRID) [PMID 22939629]; RPS27A (BioGRID) [PMID 35271311]; RWDD2A (IntAct/BioGRID) [PMID 32296183]; RYBP (IntAct/BioGRID) [PMID 32296183]; SCARA5 (IntAct/BioGRID) [PMID 32296183]; SEC13 (BioGRID) [PMID 22863883].
PSMB1 interacts with SEM1 (IntAct/BioGRID) [PMID 18775730, 30479383, 35271311]; SERF2 (HPRD) [PMID 16990800]; SERPINB2 (BioGRID/HPRD) [PMID 14732874, 21976669]; SERPINE1 (BioGRID) [PMID 21135093]; SF3A1 (BioGRID) [PMID 22939629]; SH3GL1 (IntAct/BioGRID) [PMID 32296183]; SKP1 (IntAct/BioGRID) [PMID 27705803]; SLC16A11 (IntAct) [PMID 28666119]; SLX1A (IntAct/BioGRID) [PMID 19596235]; SLX1B (IntAct/BioGRID) [PMID 19596235]; SMAD3 (IntAct/BioGRID) [PMID 32296183]; SMARCB1 (IntAct/BioGRID) [PMID 32296183]; SNRPD3 (BioGRID) [PMID 35831314]; SNX1 (BioGRID) [PMID 35831314]; SNX3 (BioGRID) [PMID 22939629]; SOX2 (BioGRID) [PMID 34732716]; SRSF2 (BioGRID) [PMID 22939629]; STIP1 (BioGRID) [PMID 33239621]; STMN2 (IntAct/BioGRID) [PMID 32296183]; SUGT1 (BioGRID) [PMID 22939629]; SYVN1 (IntAct/BioGRID) [PMID 22119785]; TAF1 (BIND) [PMID 12808131]; TFPT (IntAct/BioGRID) [PMID 32296183]; THAP6 (IntAct/BioGRID) [PMID 32296183]; THOC5 (BioGRID) [PMID 35831314].
PSMB1 interacts with TLE5 (IntAct/BioGRID) [PMID 32296183]; TNFRSF14 (IntAct) [PMID 17353931]; TNIP2 (BioGRID) [PMID 27609421]; TOLLIP (IntAct/BioGRID) [PMID 32296183]; TPM1 (BioGRID) [PMID 35831314]; TRAF1 (IntAct/BioGRID) [PMID 25416956, 31515488, 32296183]; TRAF2 (IntAct/BioGRID) [PMID 32296183]; TRIM23 (IntAct/BioGRID) [PMID 32296183]; TRIM27 (IntAct/BioGRID) [PMID 25416956, 31515488, 32296183]; TRIM39 (IntAct/BioGRID) [PMID 32296183]; TRIM67 (BioGRID) [PMID 36215168]; TSC22D1 (IntAct) [PMID 17353931]; TTC33 (IntAct/BioGRID) [PMID 32296183]; U2AF2 (BioGRID) [PMID 35831314]; UBASH3B (IntAct/BioGRID) [PMID 32296183]; UBB (IntAct) [PMID 30479383]; UBC (BioGRID) [PMID 16196087]; UBE2A (BioGRID) [PMID 22939629]; UBE2M (BioGRID) [PMID 28581483]; UBE2O (BioGRID) [PMID 36273042]; UBE2V1 (BioGRID) [PMID 22939629]; UBE3A (BioGRID) [PMID 22645313, 29426014, 30257870]; UBE3C (BioGRID) [PMID 35271311]; UBE4B (BioGRID) [PMID 22939629]; UBQLN1 (BioGRID) [PMID 27114451].
PSMB1 interacts with UBQLN2 (BioGRID) [PMID 27114451, 33277362]; UBQLN4 (BioGRID) [PMID 29666234]; UCHL5 (IntAct/BioGRID) [PMID 18922472, 19490896, 26344197, 34761751, 35271311]; UFL1 (BioGRID) [PMID 32807901]; UFM1 (BioGRID) [PMID 22939629]; UNK (BioGRID) [PMID 25737280]; UNKL (BioGRID) [PMID 32460013]; USP14 (BioGRID) [PMID 29581427, 30425250, 31740976, 31901637]; USP15 (BioGRID) [PMID 28276505]; VAX1 (IntAct/BioGRID) [PMID 32296183]; VCAM1 (IntAct/BioGRID) [PMID 19738201, 22623428]; VCL (BIND) [PMID 15163412]; VCP (IntAct/BioGRID) [PMID 17948026, 35831314]; VHL (IntAct/BioGRID) [PMID 17353931]; VIRMA (BioGRID) [PMID 29507755]; WEE2-AS1 (BioGRID) [PMID 36168628]; WFS1 (IntAct) [PMID 32814053]; WRAP73 (IntAct) [PMID 17353931]; XPA (IntAct/BioGRID) [PMID 32296183]; YWHAB (BioGRID) [PMID 35271311]; ZBTB32 (IntAct/BioGRID) [PMID 32296183]; ZNF177 (IntAct/BioGRID) [PMID 32296183]; ZNF197 (HPRD) [PMID 7811265, 12376572, 15887188]; ZNF438 (IntAct/BioGRID) [PMID 32296183]; ZNF688 (IntAct/BioGRID) [PMID 32296183].
PSMB1 interacts with ZNF774 (IntAct/BioGRID) [PMID 32296183]; ZNF785 (BioGRID) [PMID 32296183]; ZRANB1 (BioGRID) [PMID 35944360].
PSMB1 is in a complex with ADRM1 (IntAct) [PMID 14681455, 19489727, 29636472]; PSMA1 (IntAct/CORUM) [PMID 7811265, 11676531, 11812135, 14681455, 19489727, 29636472]; PSMA2 (IntAct/CORUM) [PMID 7811265, 11676531, 11812135, 14681455, 19489727, 29636472]; PSMA3 (IntAct/CORUM) [PMID 7811265, 11676531, 11812135, 14681455, 19489727, 29636472]; PSMA4 (IntAct/CORUM) [PMID 7811265, 11676531, 11812135, 14681455, 19489727, 29636472]; PSMA5 (IntAct/CORUM) [PMID 7811265, 11676531, 11812135, 14681455, 19489727, 29636472]; PSMA6 (IntAct/CORUM) [PMID 7811265, 11676531, 11812135, 14681455, 19489727, 29636472]; PSMA7 (IntAct/CORUM) [PMID 7811265, 11676531, 11812135, 14681455, 19489727, 29636472]; PSMB2 (IntAct/CORUM) [PMID 7811265, 11676531, 11812135, 14681455, 19489727, 29636472]; PSMB3 (IntAct/CORUM) [PMID 7811265, 11676531, 11812135, 14681455, 19489727, 29636472]; PSMB4 (IntAct/CORUM) [PMID 7811265, 11676531, 11812135, 14681455, 19489727, 29636472]; PSMB5 (IntAct/CORUM) [PMID 7811265, 11676531, 11812135, 14681455, 19489727, 29636472]; PSMB6 (IntAct/CORUM) [PMID 7811265, 11676531, 11812135, 14681455, 19489727, 29636472]; PSMB7 (IntAct/CORUM) [PMID 7811265, 11676531, 11812135, 14681455, 19489727, 29636472]; PSMC1 (IntAct/CORUM) [PMID 11676531, 11812135, 14681455, 19489727, 29636472]; PSMC2 (IntAct/CORUM) [PMID 11676531, 11812135, 14681455, 19489727, 29636472]; PSMC3 (IntAct/CORUM) [PMID 11676531, 11812135, 14681455, 19489727, 29636472]; PSMC4 (IntAct/CORUM) [PMID 11676531, 11812135, 14681455, 19489727, 29636472]; PSMC5 (IntAct/CORUM) [PMID 11676531, 11812135, 14681455, 19489727, 29636472]; PSMC6 (IntAct/CORUM) [PMID 11676531, 11812135, 14681455, 19489727, 29636472]; PSMD1 (IntAct/CORUM) [PMID 11676531, 14681455, 19489727, 29636472]; PSMD10 (CORUM) [PMID 11676531]; PSMD11 (IntAct/CORUM) [PMID 11676531, 14681455, 19489727, 29636472]; PSMD12 (IntAct/CORUM) [PMID 11676531, 14681455, 19489727, 29636472]; PSMD13 (IntAct/CORUM) [PMID 11676531, 11812135, 14681455, 19489727, 29636472].
PSMB1 is in a complex with PSMD14 (IntAct/CORUM) [PMID 11676531, 14681455, 19489727, 29636472]; PSMD2 (IntAct/CORUM) [PMID 11676531, 14681455, 19489727, 29636472]; PSMD3 (IntAct/CORUM) [PMID 11676531, 14681455, 19489727, 29636472]; PSMD4 (IntAct/CORUM) [PMID 11676531, 11812135, 14681455, 19489727, 29636472]; PSMD5 (CORUM) [PMID 11676531]; PSMD6 (IntAct/CORUM) [PMID 11676531, 14681455, 19489727, 29636472]; PSMD7 (IntAct/CORUM) [PMID 11676531, 14681455, 19489727, 29636472]; PSMD8 (IntAct/CORUM) [PMID 11676531, 14681455, 19489727, 29636472]; PSMD9 (CORUM) [PMID 11676531]; PSME1 (CORUM) [PMID 11676531]; PSME2 (CORUM) [PMID 11676531]; PSME3 (CORUM) [PMID 7811265]; SEM1 (IntAct) [PMID 14681455, 19489727, 29636472].